# negative regulation of norepinephrine secretion

Organism: Rattus norvegicus
Source: Gene Ontology annotations
Aspect: biological process
Evidence codes: IDA direct assay; IEA electronic annotation; IMP mutant phenotype; ISO sequence orthology; ISS sequence or structural similarity

Any process that decreases the frequency, rate or extent of the regulated release of norepinephrine.

Genes annotated directly (11):
- Adra2a (adrenoceptor alpha 2A): involved in, ISS; IEA; ISO
- Adra2c (adrenoceptor alpha 2C): involved in, ISS; ISO
- Agtr2 (angiotensin II receptor, type 2): involved in, IDA PMID:18670361
- C5 (complement C5): involved in, IDA PMID:18648551
- Crh (corticotropin releasing hormone): involved in, IDA PMID:12606499
- Crhr2 (corticotropin releasing hormone receptor 2): involved in, IMP PMID:17194738
- Ghsr (growth hormone secretagogue receptor): involved in, IMP PMID:17911350
- P2ry1 (purinergic receptor P2Y1): involved in, IDA PMID:19447154
- P2ry12 (purinergic receptor P2Y12): involved in, IMP PMID:19447154
- Ptger3 (prostaglandin E receptor 3): involved in, IMP PMID:12524145
- Ptgs1 (prostaglandin-endoperoxide synthase 1): involved in, IMP PMID:18598693

Identifier: GO:0010700
Parent terms: is a regulation of norepinephrine secretion; is a negative regulation of catecholamine secretion
Regulates: negatively regulates norepinephrine secretion
